Relations of Homo sapiens ALKAL1 in curated interaction databases, through Pathway Commons

ALKAL1 interacts with ALK (IntAct) [PMID 26418745]; LTK (IntAct) [PMID 26418745]; TNIP2 (BioGRID) [PMID 27609421].